Organism: Rattus norvegicus
Source: miEAA, GO Annotations indirect mature

microRNAs (6):
rno-miR-1-3p rno-miR-107-3p rno-miR-203a-3p rno-miR-31a-5p rno-miR-206-3p rno-miR-433-3p

microRNA set: positive regulation of vascular endothelial growth factor production (GO:0010575)
